Organism: Homo sapiens
Source: miEAA, GO Annotations indirect mature

microRNAs (122):
hsa-miR-6513-5p, hsa-miR-4722-3p, hsa-miR-6788-5p, hsa-miR-1271-3p, hsa-miR-6134, hsa-miR-944, hsa-miR-4651, hsa-miR-940, hsa-miR-608, hsa-miR-485-5p, hsa-miR-6516-5p, hsa-miR-6807-5p, hsa-miR-6088, hsa-miR-6500-5p, hsa-miR-8070, hsa-miR-6783-3p, hsa-miR-3929, hsa-miR-30c-2-3p, hsa-miR-3148, hsa-miR-4775, hsa-miR-6880-5p, hsa-miR-197-5p, hsa-miR-6799-5p, hsa-miR-6765-3p, hsa-miR-1247-3p,
hsa-miR-5186, hsa-miR-4664-5p, hsa-miR-590-3p, hsa-miR-1228-5p, hsa-miR-4633-3p, hsa-miR-6771-5p, hsa-miR-6727-3p, hsa-miR-6891-3p, hsa-miR-4649-3p, hsa-miR-1976, hsa-miR-1292-3p, hsa-miR-6791-3p, hsa-miR-4770, hsa-miR-4537, hsa-miR-383-3p, hsa-miR-320a-3p, hsa-miR-541-5p, hsa-miR-550a-5p, hsa-miR-6785-5p, hsa-miR-4794, hsa-miR-3663-5p, hsa-miR-6737-5p, hsa-miR-4478, hsa-miR-4327, hsa-miR-6829-3p,
hsa-miR-450a-1-3p, hsa-miR-30b-3p, hsa-miR-143-3p, hsa-miR-1343-3p, hsa-miR-4495, hsa-miR-6742-3p, hsa-miR-3689b-3p, hsa-miR-1827, hsa-miR-30c-1-3p, hsa-miR-3132, hsa-miR-6746-5p, hsa-miR-1228-3p, hsa-miR-5680, hsa-miR-6852-5p, hsa-miR-5571-5p, hsa-miR-149-3p, hsa-miR-887-5p, hsa-miR-6747-5p, hsa-miR-6861-5p, hsa-miR-375-3p, hsa-miR-4708-5p, hsa-miR-661, hsa-miR-6851-5p, hsa-miR-6874-5p, hsa-miR-186-5p,
hsa-miR-664a-5p, hsa-miR-665, hsa-miR-4683, hsa-miR-7160-5p, hsa-miR-4735-5p, hsa-miR-7977, hsa-miR-6072, hsa-miR-548e-5p, hsa-miR-6779-5p, hsa-miR-1229-5p, hsa-miR-6499-3p, hsa-miR-203a-3p, hsa-miR-342-5p, hsa-miR-6808-5p, hsa-miR-4722-5p, hsa-miR-3689d, hsa-miR-4728-5p, hsa-miR-6747-3p, hsa-miR-6780a-5p, hsa-miR-660-3p, hsa-miR-6890-5p, hsa-miR-193b-3p, hsa-miR-6131, hsa-miR-939-3p, hsa-miR-3149,
hsa-miR-1273h-5p, hsa-miR-6840-3p, hsa-miR-7106-5p, hsa-miR-455-3p, hsa-miR-6883-5p, hsa-miR-6884-5p, hsa-miR-4701-5p, hsa-miR-6893-5p, hsa-miR-3116, hsa-miR-3122, hsa-miR-550a-3-5p, hsa-miR-7846-3p, hsa-miR-3689c, hsa-miR-124-3p, hsa-miR-5692a, hsa-miR-3689a-3p, hsa-miR-3913-5p, hsa-miR-449b-3p, hsa-miR-6812-5p, hsa-miR-483-3p, hsa-miR-6819-5p, hsa-miR-412-3p

microRNA set: cGMP biosynthetic process (GO:0006182)
